# HMGN3 (high mobility group nucleosomal binding domain 3)

Organism: Homo sapiens
Source: ChEA3 tissue library, heart
Content: genes co-expressed with the factor in samples of this tissue

Co-expressed genes (300):
LDHB ZFAND6 ATP5F1B ATP5PO RNF5 MTARC2 CAMTA1 APOO MRPL32 SMPX MDH1 ATP5IF1 MOAP1 FH MTX2 EID1 PDHB CNBP PPP2CA NDUFA6 ECI2 NDUFB5 COMMD3 BZW2 SMIM19
ATP5PF HIGD1A FKBP3 ANAPC16 GNG5 SELENOW ATP5F1A CIAO2A UQCRC2 KLHDC2 PMPCB MTRES1 PDHA1 MDH2 NDUFC1 MRPL16 NDUFS2 SDHAF3 SKP1 HIBADH AUH TAF7 NDUFA12 PCBD1 IFTAP
COA3 GALT COA5 COPS4 COX5A NDUFB8 CLYBL PCMT1 ZNF204P HABP4 VDAC1 PAIP1 SPATA24 HINT2 FAHD2B SMIM30 RDH14 ATP5MC2 ATP5MF MRPS35 SCCPDH HNRNPH2 SCRN2 ATP5F1C PRDX3
UQCRFS1 PRDX2 VDAC2 GHITM COPS5 NIPSNAP2 NDUFB3 NDUFS5 CYCS GNPAT FAM162A MRPL15 ATPAF1 HTATSF1 NDUFA5 EIF2B5 ANKRD46 BEX4 SUCLG1 UBQLN2 PPP1R14C MPC2 TMEM242 HDHD2 MGST3
ROGDI KLHDC3 NDUFA10 MRPL21 BCAT2 POPDC3 B4GAT1 PPP2R5A CRLS1 LYSET MICU2 SMARCD3 HSF2 ATP5PB SFXN4 PCCB HSD17B8 PEBP1 SIRT3 DMAC1 PCCA PEX19 ATP1B1 IVD CHCHD3
CISD1 DLD SLC25A11 EIF3K MRPS18B SDR39U1 SNAPIN ACAD8 NDUFB10 RTN4IP1 MCEE NDUFA8 DMAC2 THOC7 MTFR1L NDUFB9 ARLN HACD1 TIMM21 ATAD1 ABHD10 RMDN1 VAMP2 ETFA UQCRH
RGN COXFA4 RSAD1 PARL TIMMDC1 CH507-9B2.3 COQ3 COX4I1 DDX1 XTBD1 HDHD5 AS3MT NDUFS3 ATP5ME COX6B1 COQ6 FGF9 GNG7 APBB1 POLR3GL TARS2 MSRB2 GOT1 GOT2 TMOD1
LAMTOR5 MMUT SNX3 CAP2 NDUFAF4 SDHB ANKMY2 TMEM126B IDH2 UQCC2 ECHS1 PRPF40B RGL2 ISCA1 MRPL40 MYZAP MASP1 PSMA1 ATP5MC1 MT-ATP6 MRPS27 MOCS2 MMAB DBI PPIL1
NFYC ALDH4A1 TMEM50B PLPBP TMEM14B NDUFB11 DUSP22 ANAPC13 FABP3 ARPIN-AP3S2 DLAT LRRC39 MRPL39 HSPB3 MTERF3 ATP5MJ TCEAL1 NDUFA1 ETFRF1 TNNC1 DELE1 ZSCAN18 GON7 FXYD1 UQCRB
PPIF FXN SDHA SLC25A4 EIF1B BAG1 MRPL1 MFF PMPCA COMMD10 PSMC6 POLR2I CHMP2A RIDA PPP2R3B CREM SNRNP25 PDXP PXMP2 COX14 NAA20 NDUFAF1 CUEDC2 R3HCC1 MRPL50
TMEM203 CHKB FITM1 CMAS ZNF511 EMC2 MRPL38 MYL3 MRPS26 HSPB7 NUDT16L1 RCHY1 IDH3G PHYH CHCHD4 DCAF8 QDPR KGD4 RASSF4 SUCLG2 DTX3 CRIP2 MT-CO1 NDUFB4 SDHAF4
LRRC20 CS MPC1 INPP5J REPIN1 PMF1 CIAPIN1 TMEM14C PPP5C THRA PFDN1 NAXE PHF10 C6orf136 OCIAD1 GTF3A SDHD SNRPN PCMTD2 NOAZFP AC007325.4 SNRPC ALDOA SYNGR1 MYOZ2
